ASMTL (Homo sapiens): relations recorded in curated interaction databases

ASMTL interacts with ACOX3 (BioGRID) [PMID 35831314]; ADD1 (BioGRID) [PMID 35831314]; APP (BioGRID) [PMID 21832049]; BCL2L14 (BioGRID) [PMID 33961781]; CFAP52 (IntAct/BioGRID) [PMID 28514442, 33961781]; CLEC14A (BioGRID) [PMID 33961781]; CTAG2 (BioGRID) [PMID 33961781]; DCTN1 (IntAct) [PMID 32814053]; DNAJB6 (BioGRID) [PMID 33961781]; GORASP2 (IntAct/BioGRID) [PMID 32296183]; HEXA (BioGRID) [PMID 35831314]; HLA-DRB4 (IntAct/BioGRID) [PMID 21988832]; HNRNPL (BioGRID) [PMID 28611215]; IRF3 (IntAct/BioGRID) [PMID 25609649]; KLHL40 (IntAct/BioGRID) [PMID 28514442, 33961781]; KRT31 (IntAct/BioGRID) [PMID 25416956, 32296183]; KRT34 (IntAct/BioGRID) [PMID 32296183]; KRT40 (IntAct/BioGRID) [PMID 25416956]; MAP7 (BioGRID) [PMID 33961781]; NUBP1 (BioGRID) [PMID 35831314]; OCIAD1 (BioGRID) [PMID 33961781]; OPTN (IntAct) [PMID 32814053]; PAPSS1 (BioGRID) [PMID 33961781]; PNMA1 (IntAct/BioGRID) [PMID 25416956]; PRKN (BioGRID) [PMID 35256949, 35509820].
ASMTL interacts with REL (IntAct/BioGRID) [PMID 32296183]; ROCK1 (BioGRID) [PMID 35831314]; RPS6KL1 (IntAct/BioGRID) [PMID 32707033]; SLC2A12 (IntAct/BioGRID) [PMID 28514442, 33961781]; SMAD4 (BioGRID) [PMID 31932471]; TDO2 (IntAct/BioGRID/HPRD) [PMID 16189514, 24722188, 25416956, 28514442, 32296183, 33961781]; TIPARP (BioGRID) [PMID 35439318]; TMEM184A (BioGRID) [PMID 33961781]; TNFSF8 (BioGRID) [PMID 33961781]; TRIM67 (BioGRID) [PMID 36215168]; WDR4 (BioGRID) [PMID 22863883]; WDR44 (IntAct/BioGRID) [PMID 28514442, 33961781]; ZNF655 (IntAct/BioGRID) [PMID 32296183].